Organism: Mus musculus
Source: Alliance of Genome Resources curated wild-type expression
Aspect: anatomical structure

Genes expressed here (15):
- Pitx2 (paired-like homeodomain transcription factor 2): (TS15, RNA in situ) PMID:9708732; (TS15, RNA in situ) PMID:12642485
- Cd34 (CD34 antigen): (TS14, RNA in situ) PMID:9310481
- Cd248 (CD248 antigen, endosialin): (TS19, knock-in reporter) PMID:21402174
- Prox1 (prospero homeobox 1): (TS17, immunohistochemistry) PMID:31112709; (TS15, immunohistochemistry) PMID:31112709
- Myzap (myocardial zonula adherens protein): (TS19, RNA in situ) PMID:20093627
- Myl7 (myosin, light polypeptide 7, regulatory): (TS20, RNA in situ) PMID:10679931
- Ntrk3 (neurotrophic tyrosine kinase, receptor, type 3): (TS17, RNA in situ) PMID:18848646
- Tbx18 (T-box18): (TS17, knock-in reporter) PMID:16709898
- Igf2r (insulin-like growth factor 2 receptor): (TS15, knock-in reporter) PMID:9076684
- Aplnr (apelin receptor): (TS14, RNA in situ) PMID:10473142
- Myl4 (myosin, light polypeptide 4): (TS20, RNA in situ) PMID:10679931
- Myh6 (myosin, heavy polypeptide 6, cardiac muscle, alpha): (TS20, RNA in situ) PMID:10679931
- Ptprc (protein tyrosine phosphatase receptor type C): (TS20, immunohistochemistry) PMID:22753134
- Hcn4 (hyperpolarization-activated, cyclic nucleotide-gated K+ 4): (TS20, RNA in situ) PMID:14643687
- Ccn2 (cellular communication network factor 2): (TS16, RNA in situ) PMID:15376321

Structure: common cardinal vein
Identifier: EMAPA:16356
Parent terms: part of cardinal vein
